GO term: metanephric macula densa development
Species: Mus musculus
Database: Gene Ontology annotations
Description: The process whose specific outcome is the progression of the metanephric macula densa over time, from its formation to the mature structure. The metanephric macula densa is an area of specialized cells in the distal tubule of the metanephros that makes contact with the vascular pole of the glomerulus.
Identifier: GO:0072227
Parent terms: is a macula densa development; is a metanephric nephron epithelium development; part of metanephric juxtaglomerular apparatus development
Aspect: biological process
Evidence codes: IMP mutant phenotype

Genes annotated directly (1):
- Pou3f3 (POU domain, class 3, transcription factor 3): involved in, IMP PMID:12925600
